# positive regulation of cellular protein metabolic process (GO:0032270)

Organism: Caenorhabditis elegans
Source: WormEnrichr library GO Biological Process GeneRIF
Set type: genes linked to the term through PubMed papers that mention both

Genes (22):
- blmp-1 (B lymphocyte-induced maturation protein 1 homolog)
- daf-16 (Forkhead box protein O)
- dapk-1 (Death-associated protein kinase dapk-1;non-specific serine/threonine protein kinase)
- dre-1 (F-box domain-containing protein;F-box protein dre-1)
- dsh-2 (DiSHevelled related)
- fpn-1.1 (Solute carrier family 40 member)
- let-99 (Protein let-99)
- lgl-1 (Lethal giant larvae homologue 2 domain-containing protein)
- med-1 (GATA-type domain-containing protein)
- med-2 (GATA-type domain-containing protein)
- mig-5 (Segment polarity protein dishevelled homolog mig-5)
- pinn-1 (Peptidyl-prolyl cis-trans isomerase)
- pmk-3 (Mitogen-activated protein kinase pmk-3;mitogen-activated protein kinase)
- pros-1 (Homeobox protein prospero homolog 1)
- skn-1 (BZIP domain-containing protein;Protein skinhead-1)
- sma-10 (Leucine-rich repeats and immunoglobulin-like domains protein sma-10)
- sma-6 (Serine/threonine-protein kinase receptor sma-6)
- sydn-1 (Synaptic defective enhancer 1)
- tom-1 (Lethal giant larvae homologue 2 domain-containing protein;V-SNARE coiled-coil homology domain-containing protein)
- unc-13 (Phorbol ester/diacylglycerol-binding protein unc-13;Protein kinase C)
- unc-18 (Acetylcholine regulator unc-18)
- unc-8 (Degenerin unc-8)
